SYDE2
Homo sapiens, miEAA, NPInter mature

microRNAs (54):
- hsa-miR-103a-2-5p
- hsa-miR-107
- hsa-miR-1179
- hsa-miR-1265
- hsa-miR-1290
- hsa-miR-15a-3p
- hsa-miR-15b-3p
- hsa-miR-16-1-3p
- hsa-miR-195-3p
- hsa-miR-200b-3p
- hsa-miR-200c-3p
- hsa-miR-205-3p
- hsa-miR-2053
- hsa-miR-20a-3p
- hsa-miR-2116-3p
- hsa-miR-23b-3p
- hsa-miR-25-3p
- hsa-miR-29a-3p
- hsa-miR-29b-2-5p
- hsa-miR-29c-3p
- hsa-miR-3143
- hsa-miR-3149
- hsa-miR-3163
- hsa-miR-323a-3p
- hsa-miR-338-3p
- hsa-miR-33a-3p
- hsa-miR-33b-3p
- hsa-miR-340-3p
- hsa-miR-367-3p
- hsa-miR-369-3p
- hsa-miR-374a-3p
- hsa-miR-374b-3p
- hsa-miR-378a-5p
- hsa-miR-424-3p
- hsa-miR-4282
- hsa-miR-429
- hsa-miR-4310
- hsa-miR-4311
- hsa-miR-497-3p
- hsa-miR-503-5p
- hsa-miR-513a-3p
- hsa-miR-520d-3p
- hsa-miR-524-3p
- hsa-miR-543
- hsa-miR-568
- hsa-miR-586
- hsa-miR-590-3p
- hsa-miR-643
- hsa-miR-646
- hsa-miR-655-3p
- hsa-miR-6838-5p
- hsa-miR-885-3p
- hsa-miR-92a-1-5p
- hsa-miR-935
